# adrenomedullin receptor signaling pathway (GO:1990410)

Organism: Homo sapiens
Source: miEAA, GO Annotations indirect mature

microRNAs (78):
hsa-miR-1238-3p, hsa-miR-124-3p, hsa-miR-125b-5p, hsa-miR-126-3p, hsa-miR-127-5p, hsa-miR-1297, hsa-miR-2277-3p, hsa-miR-2467-5p, hsa-miR-26a-5p, hsa-miR-26b-5p, hsa-miR-29b-2-5p, hsa-miR-302f, hsa-miR-3120-3p, hsa-miR-3121-3p, hsa-miR-3140-3p, hsa-miR-3174, hsa-miR-3188, hsa-miR-329-5p, hsa-miR-338-5p, hsa-miR-342-5p, hsa-miR-3613-3p, hsa-miR-3616-5p, hsa-miR-365a-3p, hsa-miR-365b-3p, hsa-miR-3662,
hsa-miR-374c-5p, hsa-miR-379-3p, hsa-miR-380-3p, hsa-miR-382-5p, hsa-miR-3924, hsa-miR-3975, hsa-miR-3978, hsa-miR-411-3p, hsa-miR-4316, hsa-miR-4456, hsa-miR-4462, hsa-miR-4464, hsa-miR-4465, hsa-miR-4495, hsa-miR-4651, hsa-miR-4664-5p, hsa-miR-4666a-3p, hsa-miR-4670-3p, hsa-miR-4748, hsa-miR-485-5p, hsa-miR-500b-3p, hsa-miR-5087, hsa-miR-520d-5p, hsa-miR-524-5p, hsa-miR-541-3p,
hsa-miR-544a, hsa-miR-548c-3p, hsa-miR-5697, hsa-miR-573, hsa-miR-608, hsa-miR-633, hsa-miR-6509-5p, hsa-miR-654-5p, hsa-miR-655-3p, hsa-miR-660-5p, hsa-miR-670-3p, hsa-miR-6737-5p, hsa-miR-6742-5p, hsa-miR-6747-5p, hsa-miR-6769a-5p, hsa-miR-6769b-5p, hsa-miR-6780a-3p, hsa-miR-6812-5p, hsa-miR-6819-5p, hsa-miR-6881-3p, hsa-miR-6884-5p, hsa-miR-6886-3p, hsa-miR-7111-3p, hsa-miR-7850-5p, hsa-miR-877-3p,
hsa-miR-921, hsa-miR-92a-2-5p, hsa-miR-938
